Organism: Bos taurus
Source: Gene Ontology annotations
Aspect: cellular component
Evidence codes: IBA biological aspect of ancestor

Genes annotated directly (2):
- UBE2V1: part of, IBA
- UBE2V2: part of, IBA

Further genes annotated to more specific terms (6):
RNF20, RNF40, UBE2A, UBE2B, UBE2N, UBE2U

GO term: ubiquitin conjugating enzyme complex
Any complex that possesses ubiquitin conjugating enzyme activity.
Identifier: GO:0031371
Parent terms: is a intracellular protein-containing complex; is a transferase complex
Child terms with annotated genes: UBC13-MMS2 complex (2); HULC complex (5)
